Gene set: PMC6744561-41467 2019 12125 MOESM7 ESM.xlsx-BRCA1 201 TCF7 Rep1 Sorted peak-Gene Name TCF7
Species: Homo sapiens
Database: Enrichr library Rummagene transcription factors
Study: PMC6744561
Set type: gene sets mined from supplementary tables of open-access papers
Resource: https://rummagene.com/

Genes (184):
ABCC3, ACAD10, ADAMTSL2, AMIGO1, AMOTL2, AP2A2, APTX, ARFGEF3, ATP6V0C, AXIN2, B4GALNT3, BFSP1, BHLHA9, BPNT2, BRD3, BRPF3, BTBD7, CAND2, CAPS2, CDH24, CDK16, CDK5R1, CMTM3, COA4, CSNK1A1,
DCTD, DHRS13, DRAP1, DUSP28, EDF1, EDN2, EIF2B4, EIF3B, ELAPOR2, ELF4, ENAH, ENGASE, EXT2, FAM43B, FANCF, FANK1, FDX1, FGF22, FGF9, FLT1, FNDC3A, FOXP1, FOXP4, FTH1, GFOD1,
GIT2, GLIPR1L1, GNB2, GNL3, HPCAL1, HRK, HSD17B1, IGFBP4, IKBKG, INO80, IQSEC3, ITSN1, KCNIP2, KDM1A, KDM7A, KLF13, KLF4, KLHL2, KPNA3, L3MBTL1, LATS2, LETM1, MAGI3, MED13L, MED23,
METTL5, MIER2, MKNK2, MMEL1, MSH6, MTCL2, MYG1, N4BP1, NAF1, NCBP1, NCLN, NCOR2, NDRG3, NKD1, NLE1, NLGN1, NOG, NOX4, NPAS3, NR4A1, NR4A2, NRBP1, NT5M, NTMT1, NUDT14,
OPN3, OTUD1, PACRGL, PDLIM3, PERP, PGRMC2, PHOSPHO1, PHTF2, PLEKHA8, PLEKHA8P1, POLRMT, PPP3R1, PRDM1, PRDX4, PTPN21, PTPRS, PUF60, PYGO1, RABGAP1L, RAI1, RAPGEF1, RCAN1, RCOR1, RHOV, RNF213,
ROBO1, RTL6, SCCPDH, SET, SETSIP, SLC25A10, SLC49A4, SLC4A2, SLITRK1, SMARCA4, SMURF2, SMYD3, SNAPC2, SPACA7, SPAG1, SPAST, SPATS1, SPEN, SPRY2, SPTBN1, SRCIN1, SREBF1, ST8SIA1, STIM2, STK3,
TACC1, TANC2, TARS1, TCF7, TEX44, TIMP4, TLNRD1, TMEM108, TNFAIP2, TNFRSF18, TRAF5, TRIM33, TRIM44, TSNAXIP1, TYRO3, UBE2B, UBE2W, UCK2, WNT11, WWC1, XPO5, YAF2, ZDHHC2, ZDHHC9, ZMAT1,
ZNF286A, ZNF286B, ZNF322, ZNF697, ZNF703, ZNF746, ZNF775, ZNRF3, ZP3
